microRNA set: Gastrocnemial muscle
Species: Rattus norvegicus
Database: miEAA, Published expressed tissue mature

microRNAs (268):
rno-miR-140-5p, rno-miR-335, rno-miR-29a-3p, rno-miR-652-5p, rno-miR-487b-3p, rno-let-7b, rno-miR-466b-5p, rno-miR-3584-5p, rno-miR-195-5p, rno-miR-24-3p, rno-miR-337-5p, rno-miR-181b-5p, rno-miR-7a-1-3p, rno-miR-128-3p, rno-miR-450a-5p, rno-miR-10b-5p, rno-miR-298-5p, rno-miR-592, rno-miR-369-5p, rno-miR-362-3p, rno-miR-382-5p, rno-miR-434-3p, rno-miR-455-3p, rno-miR-99a-5p, rno-miR-3559-5p,
rno-miR-374-5p, rno-miR-96-5p, rno-miR-190a-3p, rno-miR-9a-5p, rno-miR-129-2-3p, rno-let-7a-1-3p, rno-miR-17-5p, rno-miR-214-3p, rno-miR-133a-5p, rno-miR-92a-3p, rno-miR-133b-3p, rno-miR-466b-3p, rno-miR-702-3p, rno-let-7b-3p, rno-miR-381-3p, rno-miR-125a-5p, rno-miR-411-3p, rno-miR-99b-5p, rno-miR-466b-2-3p, rno-miR-19a-3p, rno-miR-98-5p, rno-miR-135a-5p, rno-miR-202-3p, rno-miR-3562, rno-miR-483-3p,
rno-miR-26b-5p, rno-miR-3085, rno-miR-322-3p, rno-miR-136-3p, rno-miR-192-5p, rno-miR-204-5p, rno-miR-542-3p, rno-miR-29c-5p, rno-let-7d-3p, rno-miR-22-5p, rno-miR-410-3p, rno-miR-409a-5p, rno-miR-369-3p, rno-miR-542-5p, rno-miR-101a-3p, rno-miR-27a-3p, rno-miR-148b-3p, rno-miR-500-3p, rno-miR-125a-3p, rno-miR-30b-5p, rno-miR-664-3p, rno-miR-26a-5p, rno-miR-154-3p, rno-miR-23b-3p, rno-miR-30a-3p,
rno-miR-218a-5p, rno-miR-21-5p, rno-miR-139-3p, rno-miR-345-5p, rno-miR-352, rno-miR-22-3p, rno-miR-145-5p, rno-miR-423-5p, rno-miR-3588, rno-miR-431, rno-miR-144-5p, rno-miR-341, rno-miR-30b-3p, rno-miR-505-5p, rno-miR-337-3p, rno-miR-150-5p, rno-miR-494-3p, rno-miR-20b-5p, rno-miR-2985, rno-miR-30a-5p, rno-miR-15b-5p, rno-let-7a-5p, rno-miR-193a-3p, rno-let-7d, rno-miR-511-3p,
rno-miR-328a-3p, rno-miR-483-5p, rno-miR-129-1-3p, rno-miR-324-3p, rno-miR-92b-3p, rno-miR-10a-5p, rno-miR-25-3p, rno-miR-384-5p, rno-miR-1949, rno-miR-135b-5p, rno-miR-449a-5p, rno-miR-411-5p, rno-miR-126a-3p, rno-miR-532-3p, rno-miR-1-3p, rno-miR-328a-5p, rno-miR-543-3p, rno-miR-30e-3p, rno-miR-376a-3p, rno-miR-143-3p, rno-let-7f-5p, rno-miR-342-3p, rno-miR-210-3p, rno-miR-290, rno-miR-582-3p,
rno-miR-362-5p, rno-miR-34c-5p, rno-miR-1-5p, rno-miR-144-3p, rno-miR-342-5p, rno-miR-221-3p, rno-miR-322-5p, rno-miR-3573-3p, rno-miR-212-3p, rno-miR-202-5p, rno-miR-196a-5p, rno-miR-3547, rno-miR-376b-5p, rno-miR-19b-3p, rno-miR-598-3p, rno-miR-340-3p, rno-miR-532-5p, rno-miR-219a-5p, rno-miR-433-3p, rno-miR-181d-5p, rno-miR-451-5p, rno-miR-377-3p, rno-miR-27b-3p, rno-miR-199a-3p, rno-miR-433-5p,
rno-miR-299a-5p, rno-miR-29b-3p, rno-miR-30d-5p, rno-miR-181a-1-3p, rno-miR-539-5p, rno-miR-127-3p, rno-miR-370-3p, rno-miR-93-5p, rno-miR-499-5p, rno-miR-331-3p, rno-miR-350, rno-miR-194-5p, rno-miR-409a-3p, rno-miR-425-5p, rno-miR-434-5p, rno-miR-181c-5p, rno-miR-181a-5p, rno-miR-497-5p, rno-miR-1188-3p, rno-miR-30c-5p, rno-miR-223-3p, rno-miR-365-3p, rno-miR-206-3p, rno-miR-301a-3p, rno-miR-505-3p,
rno-miR-300-3p, rno-miR-18a-5p, rno-miR-324-5p, rno-miR-667-3p, rno-miR-185-5p, rno-miR-378a-3p, rno-miR-503-5p, rno-miR-329-3p, rno-miR-28-5p, rno-miR-211-5p, rno-miR-211-3p, rno-miR-652-3p, rno-miR-139-5p, rno-miR-326-3p, rno-miR-674-3p, rno-miR-103-3p, rno-miR-296-5p, rno-miR-146a-5p, rno-miR-30c-2-3p, rno-miR-7b, rno-miR-378a-5p, rno-miR-872-5p, rno-miR-3558-3p, rno-miR-541-5p, rno-miR-24-2-5p,
rno-miR-224-5p, rno-miR-101b-3p, rno-miR-3593-3p, rno-miR-196b-5p, rno-miR-496-3p, rno-miR-1249, rno-miR-146b-5p, rno-miR-133a-3p, rno-miR-672-5p, rno-miR-675-3p, rno-miR-140-3p, rno-miR-100-5p, rno-miR-20a-5p, rno-miR-376a-5p, rno-miR-484, rno-miR-495, rno-let-7i, rno-miR-7a-5p, rno-miR-191a-3p, rno-miR-125b-5p, rno-miR-151-5p, rno-miR-340-5p, rno-miR-30e-5p, rno-miR-150-3p, rno-miR-23a-3p,
rno-miR-376c-3p, rno-miR-3544, rno-miR-30c-1-3p, rno-miR-34b-5p, rno-let-7c-5p, rno-miR-3549, rno-miR-193a-5p, rno-miR-127-5p, rno-miR-29c-3p, rno-miR-152-3p, rno-miR-33-5p, rno-miR-106b-5p, rno-miR-347, rno-miR-1224, rno-miR-320-3p, rno-miR-582-5p, rno-miR-154-5p, rno-miR-190a-5p, rno-miR-122-5p, rno-miR-130a-3p, rno-miR-361-5p, rno-miR-380-3p, rno-miR-196c-5p, rno-miR-379-5p, rno-miR-136-5p,
rno-miR-203a-3p, rno-miR-126a-5p, rno-miR-338-3p, rno-miR-16-5p, rno-let-7e, rno-miR-99a-3p, rno-miR-107-3p, rno-miR-29a-5p, rno-miR-142-3p, rno-miR-300-5p, rno-miR-15b-3p, rno-miR-188-5p, rno-miR-381-5p, rno-miR-142-5p, rno-miR-205, rno-miR-199a-5p, rno-miR-34a-5p, rno-miR-186-5p
